Gene set: Primary lateral sclerosis
Species: Homo sapiens
Database: Enrichr library Rare Diseases GeneRIF ARCHS4 Predictions
Set type: genes associated with a disease
Resource: https://www.ncbi.nlm.nih.gov/gene/about-generif

Genes (200):
KIF3C, PIP5K1C, CCAR2, MTCH1, MFN2, PDZD4, PSAP, PSMD3, ARL8A, ABR, UBQLN1, SUPT6H, PLEKHM2, MPRIP, SORT1, CLIP2, CALM3, KIF1C, LMTK3, AGAP3, AP3D1, ARHGEF11, ABCA2, MAP4, BRSK1,
LYNX1, FAIM2, GAS7, NUCB1, SREBF2, ATP1A3, PDXK, CLSTN3, SMG5, DCTN1, YWHAG, KIF1A, APP, MINK1, MTSS2, PKM, TMEM184B, AP1S1, GNB1, ATP6V0A1, DIRAS1, ARHGAP35, CCDC47, EIF4G1, SNAP25,
SLC25A23, NDFIP1, LSS, DLG4, ATP6AP1, UPF1, TNPO2, PLD3, BLTP2, ADAM11, FAM168A, SBF1, RP11-343C2.11, CDC42BPB, ARHGEF25, MEGF8, PTPN11, VCP, SENP3, CENPB, NOMO2, ARF3, KCNC3, OGDH, CLTC,
U2AF2, PPP2R2C, DNM1, ACO2, ASPNAT, CDK16, LONP1, FAM168B, CHERP, ZDHHC5, DNAJC6, RANGAP1, RAD23B, TMEM63B, PPFIA3, ATXN7L3, EIF4H, ATP13A2, NPTN, SEPTIN5, CARM1, GRIN1, SLC27A4, CPLX2, NACC2,
TOM1L2, ZC3H7B, KLC2, SPTBN4, GDI1, BCL2L2, HCN2, NDST1, DYNC1H1, CHMP4B, AP2M1, IGSF8, NOP9, PRRC2A, RUSC2, LRRC59, ABHD12, SUPT5H, ANKRD52, DAGLA, LAMP1, GTF3C1, HYOU1, PAFAH1B1, CEP170B,
CADM3, ATN1, PTPA, SLC4A2, NEURL4, ATP1A1, GPR107, CLPTM1, PI4KA, KCNJ9, YWHAH, SLC39A7, HK1, ILRUN, TPPP, STXBP1, PRNP, RAP1GAP, BAG6, ATRN, GIT1, APLP2, FBXL19, PRKAR1B, PRPF8,
RAB35, TEF, DNAJB2, TBC1D9B, PPP3R1, CALR, GRINA, NOMO1, GNL1, TOLLIP, MAP3K10, HDLBP, ADGRB2, SPTBN2, USP5, SGTA, CLUH, ACAP3, SEC61A1, GBF1, TAOK2, SDF4, SIRPA, GANAB, INTS1,
PRPF19, BSG, NCS1, DYNLL2, PPP5C, MAPRE3, NACC1, AP1B1, SLC12A5, NFE2L1, KHSRP, SPTAN1, DDB1, UBA1, NCDN, RNF187, DNAJC5, KCTD2, SCAF1, AARS1, AP2B1, DAB2IP, ATP2A2, AKT1S1, HIRA
